main olfactory bulb glomerular layer
Mus musculus, Alliance of Genome Resources curated wild-type expression

Identifier: EMAPA:35608
Parent terms: is a main olfactory bulb layer
Aspect: anatomical structure

Genes expressed here (205):
- Adam11: (TS28, RNA in situ) PMID:12088751
- Adcy2: (TS28, RNA in situ) PMID:16615126
- Adcy3: (TS28, RNA in situ) PMID:16615126
- Adcy5: (TS28, RNA in situ) PMID:16615126
- Adcy6: (TS28, RNA in situ) PMID:16615126
- Adcy8: (TS28, RNA in situ) PMID:16615126; (TS27, RNA in situ) PMID:15844169
- Adcy9: (TS28, RNA in situ) PMID:16615126
- Arx: (TS27, RNA in situ) PMID:15682394; (TS28, immunohistochemistry) PMID:14992814
- Auts2: (TS28, RNA in situ) PMID:19948250
- Bsg: (TS28, RNA in situ) PMID:9572580
- Cadps: (TS28, immunohistochemistry) PMID:16506193
- Calb1: (TS27, immunohistochemistry) PMID:18260139; (TS27, immunohistochemistry) PMID:21545793; 3 more
- Calb2: (TS28, immunohistochemistry) PMID:21545793; (TS28, immunohistochemistry) PMID:18171687; 4 more
- Camk2b: (TS28, RNA in situ) PMID:19302145
- Cbln1: (TS28, RNA in situ) PMID:16930405
- Cbln2: (TS28, RNA in situ) PMID:16930405
- Cbln4: (TS28, RNA in situ) PMID:16930405
- Ccm2: (TS28, RNA in situ) PMID:16455310
- Cdh10: (TS28, RNA in situ) PMID:17278136; (TS27, RNA in situ) PMID:17278136
- Cdh13: (TS28, RNA in situ) PMID:17278136; (TS27, RNA in situ) PMID:17278136
- Cdh2: (TS28, RNA in situ) PMID:17278136; (TS27, immunohistochemistry) PMID:17278136; 1 more
- Cdh3: (TS28, immunohistochemistry) PMID:17278136
- Cdh4: (TS27, RNA in situ) PMID:17278136; (TS28, immunohistochemistry) PMID:17278136; 1 more
- Cdh6: (TS27, RNA in situ) PMID:17278136; (TS28, RNA in situ) PMID:17278136; 1 more
- Cdh8 (cadherin 8): (TS28, RNA in situ) PMID:17278136; (TS27, RNA in situ) PMID:17278136
- Cdhr1: (TS28, RNA in situ) PMID:19580868
- Cip2a: (TS28, immunohistochemistry) PMID:20447748
- Clic4: (TS28, RNA in situ) PMID:24886590
- Cnp: (TS28, immunohistochemistry) PMID:18651664; (TS28, immunohistochemistry) PMID:21545793
- Cntn5: (TS28, RNA in situ) PMID:28346043; (TS28, immunohistochemistry) PMID:28346043
- Cntnap5b: (TS28, RNA in situ) PMID:18949514
- Cpa6: (TS28, RNA in situ) PMID:15950771
- Crb1: (TS28, RNA in situ) PMID:11744384
- Crybb2: (TS28, immunohistochemistry) PMID:18385073
- Cul5: (TS28, knock-in reporter) PMID:30269386; (TS27, knock-in reporter) PMID:30269386
- Cxadr: (TS28, RNA in situ) PMID:16841169
- Disc1: (TS28, RNA in situ) PMID:14960334; (TS27, RNA in situ) PMID:14960334
- Dlx1: (TS28, RNA in situ) PMID:1363370
- Dmrta2: (TS28, RNA in situ) PMID:41630050; (TS26, RNA in situ) PMID:41630050
- Dscaml1: (TS28, RNA in situ) PMID:11453658
- Dvl3: (TS28, RNA in situ) PMID:16487141
- Egfr: (TS28, western) PMID:16488402; (TS26, RT-PCR) PMID:16488402; 2 more
- Emx1: (TS28, immunohistochemistry) PMID:8843394; (TS27, RNA in situ) PMID:8743751; 1 more
- Eomes: (TS28, knock-in reporter) PMID:19830823; (TS28, immunohistochemistry) PMID:21697387; 2 more
- Epha5: (TS28, knock-in reporter) PMID:19326470; (TS27, knock-in reporter) PMID:19326470; 2 more
- Epm2a: (TS28, RNA in situ) PMID:11355878
- Erbb2: (TS28, western) PMID:16488402; (TS28, RT-PCR) PMID:16488402; 2 more
- Erbb3 (erb-b2 receptor tyrosine kinase 3): (TS28, western) PMID:16488402; (TS27, western) PMID:16488402; 4 more
- Erbb4: (TS27, western) PMID:16488402; (TS28, western) PMID:16488402; 3 more
- Etv1: (TS27, immunohistochemistry) PMID:18260139; (TS26, immunohistochemistry) PMID:14627641
- Eva1c: (TS28, immunohistochemistry) PMID:24040182
- Extl3: (TS28, RNA in situ) PMID:15246697
- Fabp7: (TS28, immunohistochemistry) PMID:7956838
- Fam3c: (TS28, immunohistochemistry) PMID:27256505
- Fat3 (FAT atypical cadherin 3): (TS27, immunohistochemistry) PMID:17131403
- Fjx1: (TS28, RNA in situ) PMID:10072791
- Gad1: (TS28, RNA in situ) PMID:25322942; (TS27, immunohistochemistry) PMID:18260139
- Gad2: (TS27, immunohistochemistry) PMID:18260139
- Gap43: (TS27, immunohistochemistry) PMID:17131403; (TS28, immunohistochemistry) PMID:41360914
- Gfap: (TS27, immunohistochemistry) PMID:18570250; (TS28, immunohistochemistry) PMID:7956838; 1 more
- Gfra4 (glial cell line derived neurotrophic factor family receptor alpha 4): (TS28, RNA in situ) PMID:10958791
- Gnao1: (TS28, immunohistochemistry) PMID:18729205
- Gpr12: (TS28, RNA in situ) PMID:12574419
- Gpr155: (TS28, RNA in situ) PMID:20537985
- Gprin1: (TS28, RNA in situ) PMID:18729205; (TS28, immunohistochemistry) PMID:18729205
- H2-M3 (histocompatibility 2, M region locus 3): (TS28, RNA in situ) PMID:26040564; (TS27, RNA in situ) PMID:26040564
- H2-Q1 (histocompatibility 2, Q region locus 1): (TS28, RNA in situ) PMID:26040564
- H2-T22: (TS28, RNA in situ) PMID:26040564
- Hap1: (TS28, RNA in situ) PMID:10713390
- Hdac1: (TS28, immunohistochemistry) PMID:18651664
- Hdac2: (TS28, immunohistochemistry) PMID:18651664
- Id2: (TS28, RNA in situ) PMID:8224536
- Il1rapl2 (interleukin 1 receptor accessory protein-like 2): (TS28, RNA in situ) PMID:11587848
- Il33 (interleukin 33): (TS26, immunohistochemistry) PMID:24076135
- Inka2: (TS28, RNA in situ) PMID:26292052
- Inpp5f: (TS28, RNA in situ) PMID:21424340; (TS26, RNA in situ) PMID:21424340
- Insm1: (TS28, RNA in situ) PMID:18205207
- Kcnh2: (TS28, RNA in situ) PMID:14643686
- Kcnh6: (TS28, RNA in situ) PMID:14643686
- Kcnh7: (TS28, RNA in situ) PMID:14643686
- Kcnip2: (TS28, RNA in situ) PMID:16112838
- Kcnip3: (TS28, RNA in situ) PMID:16112838
- Kcnip4: (TS28, RNA in situ) PMID:16112838
- Kif26a (kinesin family member 26A): (TS27, RNA in situ) PMID:41360914; (TS28, RNA in situ) PMID:41360914
- Kirrel1: (TS28, immunohistochemistry) PMID:16874800; (TS27, immunohistochemistry) PMID:18022324
- Kirrel3: (TS28, RNA in situ) PMID:15908127; (TS27, immunohistochemistry) PMID:18022324; 1 more
- Krit1: (TS28, RNA in situ) PMID:16455310
- L1cam: (TS27, immunohistochemistry) PMID:1723996; (TS28, immunohistochemistry) PMID:1723996
- Lgals1: (TS28, immunohistochemistry) PMID:9727835
- Lhx2: (TS28, RNA in situ) PMID:17329426
- Lnx1 (ligand of numb-protein X 1): (TS28, RNA in situ) PMID:11922143
- Lrrk2: (TS28, RNA in situ) PMID:20403420
- Lrrtm1: (TS28, RNA in situ) PMID:12676565
- Map2: (TS27, immunohistochemistry) PMID:17131403; (TS28, immunohistochemistry) PMID:17278136
- Mef2c: (TS28, RNA in situ) PMID:19302145
- Mef2d: (TS28, RNA in situ) PMID:8614558
- Ncam1: (TS28, immunohistochemistry) PMID:1723996; (TS27, immunohistochemistry) PMID:18570250; 1 more
- Ncan: (TS26, immunohistochemistry) PMID:10861539; (TS27, immunohistochemistry) PMID:10861539; 1 more
- Ncoa2: (TS28, immunohistochemistry) PMID:11675124
- Nek6: (TS28, RNA in situ) PMID:11744387
- Neo1: (TS28, RNA in situ) PMID:23457482
- Nfia: (TS28, immunohistochemistry) PMID:22886731
- Nfib: (TS28, immunohistochemistry) PMID:22886731
- Nos2: (TS26, immunohistochemistry) PMID:9237484
- Nr4a2: (TS27, RNA in situ) PMID:18260139
- Nrg1 (neuregulin 1): (TS28, RT-PCR) PMID:16488402; (TS27, RT-PCR) PMID:16488402; 1 more
- Nrg2: (TS27, RT-PCR) PMID:16488402; (TS28, RT-PCR) PMID:16488402; 1 more
- Nrg3: (TS27, RT-PCR) PMID:16488402; (TS28, RT-PCR) PMID:16488402; 1 more
- Nrp1: (TS28, immunohistochemistry) PMID:8748368
- Ntf3: (TS27, knock-in reporter) PMID:12815759; (TS26, knock-in reporter) PMID:12815759
- Ntm (neurotrimin): (TS27, RNA in situ) PMID:34599206; (TS28, RNA in situ) PMID:34599206
- Nwd1: (TS28, immunohistochemistry) PMID:30004576
- Omp: (TS26, immunohistochemistry) PMID:10861539; (TS28, RT-PCR) PMID:16488402; 9 more
- Ophn1: (TS28, RNA in situ) PMID:12932438
- Or10a4: (TS27, knock-in reporter) PMID:10559395; (TS28, knock-in reporter) PMID:10559395; 3 more
- Or13c7: (TS27, knock-in reporter) PMID:11860457
- Or13c7c: (TS27, knock-in reporter) PMID:11860457
- Or2b4: (TS28, knock-in reporter) PMID:23688909
- Or2c1: (TS28, immunohistochemistry) PMID:15342743
- Or6a2: (TS28, knock-in reporter) PMID:15728829
- Or8a1b: (TS28, knock-in reporter) PMID:15728829
- Pafah1b1: (TS28, RNA in situ) PMID:22522921
- Pafah1b2: (TS28, RNA in situ) PMID:22522921
- Pafah1b3: (TS28, RNA in situ) PMID:22522921
- Pax6: (TS28, immunohistochemistry) PMID:21697387; (TS27, immunohistochemistry) PMID:18260139; 1 more
- Pcdh1: (TS28, RNA in situ) PMID:18729229
- Pcdha10: (TS28, RNA in situ) PMID:9655502
- Pcdha11: (TS28, RNA in situ) PMID:9655502
- Pcdha12: (TS28, RNA in situ) PMID:9655502
- Pcdha4: (TS28, RNA in situ) PMID:9655502
- Pcdha5: (TS28, RNA in situ) PMID:9655502
- Pcdha6: (TS28, RNA in situ) PMID:9655502
- Pcdha7 (protocadherin alpha 7): (TS28, RNA in situ) PMID:9655502
- Pcdha9: (TS28, RNA in situ) PMID:9655502
- Pdcd10: (TS28, RNA in situ) PMID:16455310
- Pdcd1lg2: (TS28, immunohistochemistry) PMID:23090063
- Phc2: (TS28, RNA in situ) PMID:15580621
- Pikfyve: (TS28, RNA in situ) PMID:15018809
- Pip4k2b: (TS28, RNA in situ) PMID:15018809
- Pip4k2c: (TS28, RNA in situ) PMID:15018809
- Pip5k1a: (TS28, RNA in situ) PMID:15018809
- Pip5k1b: (TS28, RNA in situ) PMID:15018809
- Pip5k1c: (TS28, RNA in situ) PMID:15018809
- Pitpnm1: (TS28, RNA in situ) PMID:12562526
- Pitpnm2: (TS28, RNA in situ) PMID:12562526
- Plp1: (TS28, immunohistochemistry) PMID:12966208
- Plxna1: (TS28, immunohistochemistry) PMID:11241833
- Plxna2: (TS27, RNA in situ) PMID:11241833
- Podxl: (TS28, RNA in situ) PMID:15661640; (TS27, RNA in situ) PMID:15661640
- Ppfia1: (TS28, immunohistochemistry) PMID:21618221
- Ppfia2: (TS28, immunohistochemistry) PMID:21618221
- Ppfia4: (TS28, immunohistochemistry) PMID:21618221
- Prkaa1: (TS28, immunohistochemistry) PMID:10098881
- Prkaa2: (TS28, immunohistochemistry) PMID:10098881
- Prkab1: (TS28, immunohistochemistry) PMID:10098881
- Prkag1: (TS28, immunohistochemistry) PMID:10098881
- Prmt8: (TS28, RNA in situ) PMID:17512914
- Prnp (prion protein): (TS28, RNA in situ) PMID:20394048
- Ptprd: (TS28, RNA in situ) PMID:9784606; (TS28, immunohistochemistry) PMID:27026654
- Ptprs: (TS28, RNA in situ) PMID:9784606
- Ptprz1: (TS28, immunohistochemistry) PMID:10861539; (TS27, immunohistochemistry) PMID:10861539
- Rap1gap2: (TS28, immunohistochemistry) PMID:22732430
- Rbfox3: (TS28, immunohistochemistry) PMID:10098881; (TS28, immunohistochemistry) PMID:18171687; 2 more
- Rcan1: (TS28, RNA in situ) PMID:11231093
- Reln: (TS28, RNA in situ) PMID:9182958; (TS28, RNA in situ) PMID:9337136
- Rgma: (TS28, RNA in situ) PMID:23457482
- Rgmb: (TS28, RNA in situ) PMID:23457482
- Rgs4: (TS28, RNA in situ) PMID:19302145
- Rora: (TS28, immunohistochemistry) PMID:14966198; (TS28, RNA in situ) PMID:9220474; 1 more
- Sall3: (TS27, knock-in reporter) PMID:18260139; (TS28, RNA in situ) PMID:18260139
- Scg5: (TS28, RNA in situ) PMID:7824189
- Sema4f: (TS28, RNA in situ) PMID:21945643; (TS27, RNA in situ) PMID:21945643; 2 more
- Sema6a: (TS28, RNA in situ) PMID:9204478
- Sema6d: (TS28, RNA in situ) PMID:14715272
- Serpine2 (serine (or cysteine) peptidase inhibitor, clade E, member 2): (TS28, RNA in situ) PMID:8306878; (TS27, RNA in situ) PMID:8306878; 1 more
- Slc12a5: (TS28, RNA in situ) PMID:14648690; (TS27, RNA in situ) PMID:14648690
- Slc29a4: (TS28, RNA in situ) PMID:17408864
- Slc6a4: (TS28, immunohistochemistry) PMID:19625505
- Snap47: (TS28, immunohistochemistry) PMID:16621800
- Snca: (TS27, immunohistochemistry) PMID:19885730; (TS26, immunohistochemistry) PMID:19885730
- Sorcs3: (TS28, RNA in situ) PMID:24715575
- Sox2: (TS28, immunohistochemistry) PMID:18171687
- Spry4: (TS28, knock-in reporter) PMID:29964027
- Stx12: (TS28, immunohistochemistry) PMID:12172780; (TS26, immunohistochemistry) PMID:12172780
- Tardbp: (TS28, knock-in reporter) PMID:20040602
- Tbr1: (TS28, immunohistochemistry) PMID:19948250; (TS28, immunohistochemistry) PMID:21697387; 2 more
- Tbx21: (TS28, RNA in situ) PMID:12128215
- Th: (TS28, immunohistochemistry) PMID:21545793; (TS28, immunohistochemistry) PMID:41360914; 8 more
- Tiam2: (TS28, RNA in situ) PMID:11900975
- Tmem50b: (TS28, RNA in situ) PMID:18541381
- Tnc (tenascin C): (TS27, immunohistochemistry) PMID:18570250
- Tnk2: (TS28, immunohistochemistry) PMID:16052498; (TS28, RNA in situ) PMID:16750431; 1 more
- Trmt1l: (TS28, knock-in reporter) PMID:17198746
- Trnp1: (TS28, immunohistochemistry) PMID:23622239
- Tshz1: (TS28, knock-in reporter) PMID:24487590; (TS28, immunohistochemistry) PMID:24487590
- Tspan5: (TS28, RNA in situ) PMID:11472858
- Ttc3: (TS28, RNA in situ) PMID:10473140
- Unc5b: (TS28, RNA in situ) PMID:23457482
- Unc5c: (TS28, RNA in situ) PMID:23457482
- Unc5d: (TS28, RNA in situ) PMID:23457482
- Uqcc1: (TS28, RNA in situ) PMID:11118897
- Usp8: (TS28, immunohistochemistry) PMID:20633544
- Zbtb18: (TS28, RNA in situ) PMID:17447250
- Zbtb20: (TS27, immunohistochemistry) PMID:11744704; (TS28, immunohistochemistry) PMID:11744704
- Zic2 (zinc finger protein of the cerebellum 2): (TS28, immunohistochemistry) PMID:18755297
